Organism: Mus musculus
Source: MSigDB 2026.2.Mm, tumour phenotype ontology

Members (5):
Cxcr6, Lig4, Ptch1, Trim37, Trp53

Gene set: MPT_INCREASED_MEDULLOBLASTOMA_INCIDENCE
greater than the expected number of a solid, cancerous tumor originating in the cerebellum of the brain and of primitive neuroectodermal origin, occurring in a specific population in a given time period
Exact source: MP:0006283
